# protein localization to endosome

Organism: Homo sapiens
Source: miEAA, miRPathDB GO Biological process mature

microRNAs (3):
hsa-miR-2467-5p hsa-miR-145-5p hsa-miR-27a-3p
